# HCA2 (AT5G62940) (part 6 of 6)

Organism: Arabidopsis thaliana
Source: AGRIS AtRegNet

DAP-seq targets, PMID 27203113, continued:
AT5G35425, AT5G56840, AT1G65875, EXPA1, AT3G52740, PTAC14, AT3G05220, PP2CA, TRM34, CYP96A5, AT1G70040, AT5G54145, AT1G75600, AT3G47630, AT4G09775, AT4G37820, AT4G03090, AT3G61270, AT1G53060, AT2G28150, UMAMIT8, GP ALPHA 1, AT4G17390, AT4G19380, AT1G56020,
AT3G15604, AT4G04680, BCA3, AT5G48175, AT1G59780, AT1G63290, AT4G16500, AT3G26700, ABCG41, MAN7, DELTA-TIP, DBR1, AT1G18000, AT5G44570, EDA16, AT1G52360, AT1G47770, AT4G23770, AT4G18820, AT5G56530, RABG3c, Tudor2, AT4G01455, EMB2656, AT1G23074,
AT2G38370, NAC062, GSTF6, AT5G56865, MYBC1, AT5G22140, AT1G80000, AT1G52565, PSRP6, LSP1, AT4G25170, AAR3, AT1G17830, NHL2, CIPK23, AT1G30190, AT1G12000, AT1G10385, CIPK17, AT5G45276, FTSZ2-2, AT5G48020, HMG2, CYS1, AT3G15640,
AT5G45230, AT3G31915, AT2G38150, AT2G40560, GRP5, AT1G78882, AT3G10986, WOL, AT4G22580, NDB4, EHB1, MIR426, AT5G18260, CCH, MGP1, AT1G49210, AT1G68920, ATCOAE, ASL5, AT5G38080, CMPG2, AT1G62550, AT4G16748, PCK2, AT5G35965,
AT5G03460, scpl36, AT3G18050, AT5G57770, AGO3, TRM14, CLPS3, BPM1, HDG9, NUC, AT1G23130, AT3G61490, AT1G33550, AT3G47295, AT3G12950, AT3G05110, AT4G08455, AT3G23390, AT4G18425, AT5G35160, MSL10, CGL1, AT3G13433, AT5G37072, SCRL19,
AT1G23450, BPC7, AT2G27505, AT5G28010, AT5G26190, AT3G12760, SYP42, AT2G45850, LCR57, AT5G50410, AT5G56440, AT1G30860, LCR49, AT1G67130, AT3G32035, BSK6, IAA2, AT5G24580, AT5G26330, AT2G02650, AT1G69587, SR, AT5G38270, WNK8, AT2G10850,
AT3G14710, CYP89A5, UBC4, AT5G56880, AT1G34060, AT2G14660, AT2G31850, SCAR2, CAX1, AT4G22120, SYTA, AOC3, NRT1:2, AT1G58460, SAHH2, AT4G29070, PSL4, AT5G08220, AT4G09750, AT3G54750, AT3G51632, BEE2, RRC1, AT5G28400, PA2,
AT5G27037, AT4G03230, AGO9, AT3G12470, C2, CYP82F1, XERICO, LPP4, FUT12, AT1G73490, DI21, AT2G39440, AT1G58007, AT5G59100, PUB19, PUM9, DUF6, AT4G28830, AT1G76892, AGL53, AT2G22241, BRS1, AT1G05960, U49.1, AT5G60930,
AT4G20460, AT5G12050, CW14, AT5G17233, MAF3, AT5G03310, AT4G16650, BLT, AT1G63730, AT1G02540, AT3G05152, AT5G50050, AT1G72950, NF-YB13, AT2G30615, AT1G55650, PER64, TIM17-3, AT3G21140, AT5G03180, AT5G59260, AT3G09010, AT3G11450, AT4G39190, AT3G03440,
AT1G12830, AT5G38100, AT1G33230, TPST, AT2G05950, AT3G50940, WRKY21, AT5G52820, HUB1, PBCP, BAN, AT1G79570, AT1G79470, AT3G10290, SBE2.2, AT3G32031, AT1G66070, AT1G64330, RIE1, AT1G07550, AT5G35710, AT4G11790, GAI, AT2G06390, LOX3,
CDI, AT5G53020, SDE3, AT1G43680, CYCA3;3, AT1G57860, AT2G27750, AT3G29638, AT1G70750, SLP3, AT1G68390, AT2G32710, AT1G15772, AT3G08620, AT2G34730, AT1G61920, AT4G33390, AT4G17565, AT4G30690, AT5G50460, KAS III, AT3G16820, AT4G33550, G6PD2, CLC2,
MP, LUG, chr31, SGR9, ATG18G, AT3G09405, AT1G27461, VEL1, AT3G04040, PG2, APR2, AT2G12330, SUVH4, AILP1, KLCR3, ALIS1, ACS11, AT5G65470, AT5G17850, CRK32, AT5G64735, AT5G45170, CSLA02, AT2G17850, AT2G04290,
AT2G03932, JAX1, AT1G42700, MIR156c, AT2G44930, HIS4, AT2G40390, AT4G05080, GORK, AT3G19274, NdhT, ADA2B, AT4G00070, AT5G18650, AT2G24140, AT4G36170, AT2G41580, AT3G42712, AT3G44690, AT4G26880, AT3G19390, AT1G71420, ERF13, AT2G04115, AT2G04820,
AT3G42860, AT5G35180, WHY3, BBD1, ATK2, EXPA14, FKBP13, AT2G24990, EMB2794, AT1G05790, AT3G28850, CALS5, AT1G62650, AT1G49475, AT4G14345, AT4G38350, AT3G43270, FMO GS-OX4, NAC005, scpl41, GSL03, AT1G74055, ABCG28, AT2G27080, AT5G46610,
AT5G14210, AT4G16140, TCP15, MIR824, PIE1, QWRF9, ICK3, UGD3, RCAR3, AT2G24950, AT5G52850, DEG2, AT3G06840, AT5G44720, AT5G25590, AT2G32785, AT3G22850, AT5G38314, scpl46, AT4G05170, AT1G56610, AT4G31450, AT1G20910, AT3G22220, AT5G40595,
EXPB6, AT1G10790, AT4G13575, TRM31, TBL45, AT3G50400, PDE337, AT4G19220, HMGB5, MBF1A, AT3G27886, BOR4, MEE47, AT3G28790, LIL3:1, AT1G64355, AT5G36260, PRK2A, AT4G04426, CNGC15, AT1G05310, AT4G14480, AT2G22180, NQR, AT1G26610,
AT5G46000, SCPL12, AT4G02405, GRF11, CYP72A14, AT3G31450, AT1G54650, mtLPD2, AT1G53282, AT4G20200, TEL1, AT1G61270, TEL2, EIN4, AT3G56580, SUVH9, CUC1, BIN2, ROPGEF9, AT5G58390, AT1G17970, AT3G45443, SADHU1-2, ZFP3, AT1G29850,
AT3G22020, NdhL, AT5G58000, GYRA, MYB28, AT2G26267, AT4G16935, AT2G40250, AT1G47915, AT3G05327, CRK10, DWA3, AT3G02370, TRFL3, AT4G31930, AT5G60980, AT3G05725, AT1G12672, AT2G30540, RK1, BRCC36B, AT2G23520, AT1G57710, ARABIDILLO-2, AT5G44300,
AT2G02190, ELIP2, AT2G06280, AT1G36078, FLS1, AT5G49334, VAMP725, AT4G34272, AT3G29080, AT1G33030, PP2-A10, AT1G32920, AT1G10820, CRK14, SLK1, CCP2, AT2G27375, AT1G70970, AT3G48390, AT1G78010, AT5G41640, AT5G18750, AT3G22232, UGT76B1, AT1G18030,
AT5G07980, RTFL18, AT5G35914, AT1G48040, AT2G03640, AT1G49900, AT2G27240, LAC1, AT3G56590, AT3G25725, WLIM2a, AT3G06130, CDF3, AT1G55930, HTA6, AT2G40802, AT1G22060, AT1G28310, GLN1;5, BST1, AtIPCS2, AT2G22941, AT2G37478, AT3G13590, ARI8,
AT1G68440, AT1G05550, AT4G37100, AT1G67365, BZIP27, AT5G57500, AT3G51750, AT1G36360, TRO, AT1G27160, AGP9, Pnsl5, AT5G49680, ATMAK3, AT1G46840, AT3G05440, AT1G36620, AT5G44530, ABCA4, AT5G21110, AT3G46875, IRX14-L, AtMT4b, ChlAKR, NAC088,
BRG3, AT3G46310, TTN1, AT3G09140, AT3G17570, AT3G48540, SUE4, PP2-B11, RALFL33, MSRB8, AT2G03280, AT1G36310, AT3G45630, AS2, AT5G32037, AT5G13590, BRH1, TPPJ, NAC028, ARK2, AT5G06440, AT3G51870, ACD1, PUM5, SMO2-1,
AT3G22080, AT3G01790, VAMP721, HST, AT2G37980, AT1G65352, At17.1, AT1G06590, GDU5, AT3G13140, AT3G18350, CYP71B18, AT3G21410, PLT1, PUM18, GA2OX6, AT4G09130, AT4G10201, ERF-1, AT5G53930, AT4G25040, GA2OX4, AT3G43722, RH8, AT4G18440,
AT1G07200, AT3G29820, AT1G48750, AT5G59360, AR791, MYB97, AT2G19150, AT5G38820, AT3G58760, SPL9, AT4G39520, AT5G21940, AGL66, FAB1, AT3G48380, AT3G10190, AT2G01800, AT2G30115, AT5G24750, EMB3011, TLP-3, OPT2, AT1G70130, AT5G12110, AT2G29810,
AT3G50130, AT4G37110, NHX6, UND, AT4G39810, AT1G63850, AT1G29530, AT4G21700, AT1G61350, CYP711A1, AT5G44568, AT4G27654, BRL1, AT4G12190, AT1G17150, PAP20, ckl12, AT1G49405, WRKY14, AT1G61095, AT2G36724, EDA5, AT2G41160, AT1G55760, BGAL4,
ACS8, HCF244, PDCB1, AT3G53630, AT1G24640, AT1G25370, AT3G59040, AT5G57060, AT1G19130, BXL2, FRO8, AT3G45093, AT2G03937, AT2G45460, AT3G13000, AT2G07520, AT3G58330, Hop1, AT4G19530, AT3G15250, AL5, MES3, EHD2, AT2G44250, LOX6,
ETT, AT5G42785, AT3G20362, AT1G05805, AT1G76440, HB21, RTFL4, NPSN13, AT4G11190, AT5G65760, RAP2.2, AT1G19540, CYP78A8, AT3G02070, AT5G19175, AT4G18030, AT1G68580, AT4G00600, PLC4, CYP71A27, CKL2, AT3G08650, AT4G13580, AT5G53486, GATL3,
AT1G06360, AT1G58010, PUR5, AT1G27570, AT5G28140, AT3G23085, MLO10, ABCF1, AT5G03795, AT4G22740, AT2G28490, AT5G11990, AT3G14205, AT5G21970, AT4G15240, AT4G03340, RanBPM, HTA11, AT5G37478, AT1G79240, LPP2, AT2G14950, BBX14, AT3G58240, AT1G20875,
AT1G71680, NET1D, AT4G14350, AT5G46010, GLR2.6, ARF9, TPS10, AT5G29030, MYB60, AT2G27320, AT2G46780, AT2G27460, CSLA11, AT4G14905, AT5G12190, AT2G43871, AT3G53850, AT3G21950, RALFL12, AT5G41130, CRK39, 5-FCL, ATHB54, AT2G25370, AT2G42990,
AT5G48560, AT4G11170, AT5G51055, BBX17, AT5G17830, AT3G54760, AT3G32023, APR1, AT4G11200, AT3G07510, AT5G01175, AT5G62770, AT5G37940, AT2G34950, AGL61, AT4G18930, FY, AT3G03773, AT2G04060, AT3G49142, AT3G42390, AT2G33830, TCP24, AT4G16790, SD1-29,
AT5G44910, AT1G75490, AT4G32272, AT2G25430, AT5G39995, AGAL2, AT5G28630, ARA1, AT2G35410, AAP7, ATRPAC42, CLE26, AT5G34930, AT3G18700, AT1G22170, RFC1, AT2G43465, LTP2, AT1G32740, AT1G14600, AT1G53039, CYP86A4, AT5G10650, AT2G06760, MAPKKK6,
PGA4, AT5G22100, AT4G29770, AT4G10480, AT2G13830, AT1G07210, AT2G31940, AT2G35810, GSTL1, WOX8, AT5G38240, UMAMIT4, AT1G36140, AT2G22610, RPL34, ATWHY2, AT2G07835, emb2746, RLK4, TAS1C, AT1G19010, AT2G36970, AT5G36935, CHI, AT1G58110,
AT1G64235, COPT3, AT5G63060, AT2G14830, AT5G48220, AT5G10040, sks12, ARA-2, AT5G04350, AT5G43570, AT1G02890, AT1G79630, NHX5, GSL12, AT2G25100, AT1G72540, NHX2, AT1G64035, AT3G01175, AT3G44280, HIPP21, VEL2, UGLYAH, AT4G03460, AT3G48840,
AT2G01130, CYP81D4, AT5G35601, CRK41, AT1G14580, AT4G11450, AtCDC48B, AT3G16565, AT3G49720, AT5G25757, AT1G24650, LSM1B, RIP3, AT1G09440, AT1G17330, ADF1, AT3G57965, MIF1, AT5G24390, AT4G14226, AT4G08071, LBD42, CSY3, RGF3, PAA1,
AT4G00895, DRD1, AT1G32980, HSP17.6II, AT4G00130, AT5G38870, AT2G10940, AT1G51400, AT1G50970, RKF1, AT1G50760, AT1G14260, AT3G57280, LCR72, SPL8, AT4G04293, ASN3, AT1G76360, AT2G40440, AT5G67290, EMB1444, AT2G05935, AT4G05590, AT1G58265, AT5G28040,
AT2G07687, AT5G58300, AT3G28220, AT4G17765, AT2G39260, AT1G12100, SERK2, ckl7, AT1G07070, HESO1, AT3G12835, EDA30, SUVR4, AT5G59130, AT5G28145, AT3G28915, LON1, MSH5, AT5G38550, SFR2, AT3G52730, TOPP4, XIA, AT1G49930, AT1G63580,
FAP2, AT5G57200, CHR11, AT2G23860, AT1G10690, AT3G58180, AT1G04790, AHBP-1B, ERD4, AT1G32420, AT3G07870, AT5G52660, AT2G10975, AT2G14110, AT2G04870, AT3G06450, AT5G55855, AT5G02480, A/N-InvB, AT1G10350, AT2G04100, AT1G72820, AT5G61970, AT5G60142, ICK6,
DRT102, ATOEP16-2, AT3G02340, LCR48, AT5G40920, AT1G42470, AT1G66100, ENODL20, NANA, AT5G60820, AT4G01350, AT3G56820, AT4G03732, AT5G66600, AT2G26160, AT5G04270, VHA-A1, WRKY69, EIF3C, URH1, PLS, AT5G42504, APS3, RAB28, VTE5,
MYB92, AT3G11690, AT2G07042, M17, AT1G68810, AT2G42100, NHO1, IQD3, AT5G28620, WRKY40, AT5G38344, AT1G21525, AT5G16500, AT1G80220, AT5G32450, SUV2, AT5G45950, AT4G18570, ADAP, SUP, VIT1, AT5G22470, TIL1, SMT3, AT1G57840,
AT1G33880, PIN3, AT4G26220, AT3G11230, AT1G36450, AT5G07790, AT3G33058, AT1G21975, TKI1, AT3G30187, AT3G12040, AT1G27220, AT1G73760, XTH28, AT3G25750, AT5G20610, AT1G42520, MCM6, LPLAT1, AT3G56480, AT5G41612, AT3G18860, GLU2, AT3G21290, AT1G13635,
IRX12, MOT1, AT3G26934, AT2G27730, AT3G22968, AT1G67820, AT1G05291, AT2G27285, AT1G47360, TIM10, AT5G59662, AT4G32700, RR20, AT3G18450, AT3G06200, AT5G42250, VAMP711, SNRK2.9, AT5G20110, NSH5, AT4G33860, CUL3, NRT2.3, CEN2, AT4G09860,
HB33, AT4G10112, AT3G10810, AT3G52920, AT5G21030, AT3G14185, AT3G60910, SNRK2.3, AT4G06549, AT3G42047, AT2G11522, ALDH7B4, AT1G08890, AT2G35290, AT2G17600, AT3G43826, AT5G11760, AT3G57930, AT1G77750, AT3G63006, AT4G12275, AT5G49120, AT4G35335, AT1G13370, TET14,
AT4G34600, AT2G16200, NET1B, AT2G44970, RPS6, AT2G29590, AT4G33960, AT4G20160, AGD13, AT5G51840, AT1G62870, AT1G63206, GALT1, ASPGA1, AT3G58730, PGAZAT, CPR5, AT5G66820, DMS3, AT5G53570, AT3G08600, AT2G15710, BGLU27, AT1G65020, AT5G55690,
AT2G26800, NAC007, AT3G28140, AT5G58680, AT4G27900, AT3G15450, AT1G29820, AT3G26616, ACI1, AT5G56480, VIP5, AT5G46595, AT3G43990, GAD3, AT1G66852, SIB1, AT5G52840, AT2G16680, AT2G25730, AT4G38340, VND1, AT5G65650, AT1G13830, FLP, AT4G05160,
PHYLLO, AT4G13450, AT2G27610, AT3G26480, NAC3, AT5G28200, AT5G41800, UBC1, GRF2, AT3G57640, AT2G38970, AT2G04070, AT1G55207, ABCG13, EDA34, AT3G06240, MYB47, AT2G32788, AT3G31360, AT1G63070, AT4G36470, AT5G39250, MSS1, AT2G04730, AT3G13480,
AT1G12930, SAP, NRPB5, AT4G16720, AT2G19050, AT2G15045, AT1G42385, AT5G40630, AT1G66880, AT2G35345, AT1G51750, AT4G23610, AT5G56890, PDC3, AT3G09505, SNI1, AT1G49460, AT2G28060, AT1G36700, AT5G33260, AT3G55890, ACR5, ACR9, AT2G46100, AT2G02670,
AT3G47370, AT1G14770, AT2G27790, NIK3, BSMT1, AT3G27835, MIR2111a, AT1G28180, AT3G12910, SAG101, AT5G53380, AT1G35740, AGD9, AT5G14390, WIH1, AT2G16980, AT4G17620, AT1G35610, AT3G54410, AT4G37530, AT2G03350, OLEO3, HEB1, GSL8, AT2G44210,
AVA-P2, AT3G44783, AT2G05910, AT1G03220, AT4G24025, AT3G45525, AT4G33720, AT3G52660, AT3G14320, AT1G17345, AT3G43436, AT5G60730, AT1G14970, NEK2, MIR865, MGT10, CLPB4, UFO, AHL18, AT1G55270, AT4G15053, AT5G15660, LAG13, AT3G19890, AT3G25190,
PRF4, AT2G30300, WRKY9, AT1G51172, AT2G11220, KEG, BCAT4, AT1G17960, AT2G12910, AT3G22690, AT5G38190, BRL2, AT1G01240, CSLD5, AT3G16010, LBD20, AT1G51790, AT4G39040, AT5G16800, HAF01, AT1G66345, AT4G32780, ERF8, AT4G04953, LOX5,
AT1G63300, SPDS1, AT5G27800, AT2G22807, AT1G62290, SEH, PAR1, SCO3, AT1G52191, AT1G53635, SKS1, AT4G00910, AT4G10845, AT3G62529, TRM30, AT1G14630, AT1G48990, AT3G02160, OASC, AT5G64880, AT1G07030, AT3G13310, AT1G66460, MYB2, TFIIB,
AT5G47730, CID4, DECOY, SLAH2, PMAT2, AT4G34760, LTPG2, AT4G28140, AT3G44710, AT4G34560, AT2G18890, AT5G66310, AT1G54220, GATL2, ABO3, AT1G14048, AT2G20050, TBL2, EMB976, AT4G15640, AT2G03936, AT1G74450, UBP23, AT1G52430, AT5G60240,
MYB52, AT4G05400, UGT80B1, AT5G11970, RAB8, AT4G20310, AT5G37730, AT4G17900, AT4G04580, AT5G24600, AT5G49525, UPI, AT3G23255, AT5G16110, AT2G02520, AT5G51930, AT3G56760, AT5G36015, AT5G38975, AT4G14930, AT1G63340, AT3G57460, AT5G03830, AT1G09932, AT2G16015,
NAC075, CPK13, AT5G41835, AT1G20405, ABCC2, emb1579, CSLA10, AT5G18130, AT3G06962, AT3G44580, AT5G24190, WOX7, AT1G73110, PCN, XBAT34, XTH7, CYP71B32, ML3, AGP20, AT3G06995, NDT1, MIR862, FUM2, ASP3, DAW1,
AT2G13300, HCT, AT2G45810, AT3G10610, AT1G77840, AT3G23200, AT1G26590, DOG1, ABCI14, AGG2, AGP31, AT2G22720, ABCI18, AT4G15680, RWP1, AT3G06125, CYP88A3, BAG2, GH3.1, KAK, TIF3B1, AT5G41760, ERF1, AT2G23940, GLYI7,
AT3G14860, AT4G27560, AT2G43760, AT3G17120, AT5G42420, AT5G29056, CYCP3;2, EMB2421, AT5G11325, EXO70A3, UBA1, COBL11, AT2G26600, AT1G49570, NRT1.5, AT5G46900, PFK6, FWA, AT1G08160, AT3G54630, WUS, AGP24, AT4G02910, AT3G28157, AT1G48670,
CYCD3;1, ST4B, VSR3, AT2G36792, AT1G51610, AT5G67010, UGT73C1, AT3G19030, XBAT32, AT3G58450, AT1G18460, GRI, ACBP1, AT5G63180, EMB3144, AT1G26773, AT4G06530, AT2G16630, AT4G14135, AT4G12810, AT1G19470, MCM5, AT1G43666, AT3G21620, AT2G41620,
AT4G21363, AT5G38285, CDPK6, AT1G60610, RL3, AT2G03850, GRX480, AT2G33620, AT3G42656, MPK18, AT4G34090, AT1G02610, CYP705A25, AT2G31290, PIL1, AT4G33780, AT5G48595, AT2G05340, SK3, PUB4, PIP2A, AT2G24360, CYP71A15, AT1G69680, AT1G21738,
CRR28, SPX3, AT1G06720, AT2G40815, PLT2, AT1G44707, XPL1, TTL3, AT5G60430, AT2G06420, ESD4, AT1G47435, AT3G54500, AT4G04957, AT3G13010, AT1G03370, AT3G56250, AT4G36945, NP3, COBL6, AT3G02190, AT2G42640, AT1G76870, STOP1, AG,
AT1G67510, SETH5, AT2G43235, DRIP1, CAD5, KCS8, AT3G53930, LSH9, AAC1, AT4G23432, HEMA3, AT1G42390, AT5G01760, AT1G03020, AT2G15950, AT3G53600, MYB20, AT2G27280, AT5G42190, AT5G53080, AT1G31760, AT1G70720, AT1G23201, THAS1, AT3G23360,
SEC8, MRD1, AT2G09960, SWEET12, AT5G49015, AT3G24615, YLS5, VLN2, AT5G50350, AT1G11030, MENG, GLIP7, AT1G23270, PEN2, AT1G36095, AT1G65870, AT5G24313, AT5G43870, AT3G06660, AT5G16590, AT2G22270, GATL4, MEE55, AT3G61170, BEE3,
HMG1, TPK1, XRCC2, AT3G45070, AT3G17750, AT4G03720, EMB2279, AT5G23820, AT3G02555, AT2G39980, AT3G11600, AT2G37440, AT5G41460, AT5G46840, AT1G63140, PLR1, AT2G10760, BGAL7, CLC-B, AT3G60310, AT1G68270, PDF1B, AT2G32310, AT1G62520, AT2G25690,
AT3G05640, CLE17, MLP31, AT2G40004, MRE11, AT3G31920, MSRB2, AT3G06545, AT1G67623, AT2G11005, SNF7.2, AT1G33330, AT1G53035, AT1G56145, AT3G24040, AT3G51280, MYC3, UAP56a, AT5G44005, AT3G42727, AT5G65130, SAC51, AT3G30400, CYCB2;1, AT4G38215,
AT4G29020, NAI2, BAG6, AT4G16447, KOR2, AT1G50110, AT3G25815, AT2G44578, AT2G38480, AT4G39860, CSLG3, AT1G18900, AT1G55170, AT2G14700, AT4G14620, AT1G45832, ENT4, AT2G05632, ACA1, AT4G04290, AT2G11150, AT1G09320, UNE4, AT2G35540, AT4G35120,
HVA22G, SWEET2, AT3G57800, AT2G28590, PDE135, AT5G43755, BS1, CDPK9, NUDX25, AT4G17810, CYP715A1, AT5G03660, AT5G15640, SKOR, AT2G13460, BRX-LIKE3, EMB3105, AT3G26140, ERD3, AT5G41992, MIR168a, AT3G22550, AT4G23870, AT3G28840, AT3G56770,
AT3G57970, AT5G04080, NMT2, AT3G14730, BRXL4, AT1G12450, AT2G21130, AT4G28650, AT5G11470, SOS2, AT1G66060, ELC-Like, AT2G05030, TAF11b, AT4G33440, AT3G43740, AT5G37475, AT5G17340, NAC100, AT3G29595, CHL-CPN10, AT3G32043, FLA5, AT3G55650, RBP1,
AT5G54850, DRS1, AT1G31460, AT2G14280, AT1G13970, AT2G15720, GONST3, RBP47A, AT4G03010, AT1G54840, AT2G41231, ARFA1B, XYP2, AT5G45580, TIP5;1, PHS1, AT3G47910, NPQ6, AT5G46910, LCR82, AT5G43000, PMD2, AT5G21125, AT2G40660, AT3G33293,
CB5LP, AT4G26980, GulLO3, MYC2, AT5G25754, AT2G31240, AT5G28823, AT2G30670, AT5G39520, AT5G48630, AT3G23960, PAS1, MGT5, AT5G28830, AT1G54980, IPP1, CSLC12, RR19, FD3, WOX4, AT1G49920, AT2G38950, AT2G28540, AT4G22060, AT5G27965,
EIF4A-2, WRKY28, AT5G26790, AT4G04745, AT5G44580, AT3G30820, AT3G28715, AT5G37270, AT4G21437, AT2G29300, CLV1, AT5G25800, MEE23, AT3G07450, AT5G59450, AT4G10220, AT2G21310, AT5G65207, AT2G27140, AT1G79520, SCRL26, KUP10, XIH, AT3G49210, AT1G74300,
emb1187, AT5G57400, AT2G15292, AT5G41720, RLP56, AT1G29650, ROT4, AT1G77780, AT4G00250, AT1G70030, AT1G09195, BBX21, AT2G42930, AT3G30250, CVL1, RPP4, AT1G65830, OFP9, AT5G18220, AT5G23170, AT4G19890, AT5G24620, AT1G09260, AT3G18900, TBL11,
AT5G15950, AT2G47970, AT5G11660, AT2G02061, AT1G75360, NRPD2B, AT2G23700, AT3G57010, RALFL29, AT1G24145, SUVR1, LCR47, AT1G11060, MYB40, AT2G33160, AT1G01320, TTN5, AT1G26100, AT4G05250, CER10, AGB1, PPL1, PnsB5, AT2G27420, AT1G35410,
AT2G03580, AT2G04620, CINV2, AT4G00005, RCAR1, AT3G02220, LSH1, AT3G45248, AT1G62170, AT5G43620, AT1G19840, AtHB23, CKX1, SSP, PAB5, AT1G58235, AT1G06070, emb1129, AT1G64870, GGPS6, AT3G22040, AT3G42803, TPS12, AT5G05795, ACD5,
EDD1, AT5G50012, AT3G43623, BIR1, SPK1, UGT73D1, AT5G47020, AT5G26630, AT5G56544, TRM7, AT3G30570, IKU1, AT3G57785, AT4G08160, AT4G11570, AT3G07530, TPR2, AT5G37070, AT1G45160, AT5G41060, MYB14, AT3G59480, AT1G48400, AT1G27120, AT1G05150,
AFB4, BGLU22, AT1G72880, AT4G09012, AT2G28480, AT1G02228, CYP86A7, AT1G35220, AT1G35660, BETA-VPE, AT3G21810, AT1G24580, AT2G26230, sks9, RLP29, AT1G60160, UBL5, RGTA2, AT2G27130, NFU3, AT3G03700, AT5G22460, AT3G48940, AT2G11235, AT2G38590,
NF-YC7, AT3G55735, AT5G42645, RMI1, WAVE2, AT1G79970, LBD29, AT3G44093, AT1G44608, AT3G51230, AT1G44030, AT4G06491, AT5G59990, STM, TED4, EMB3147, AT1G24577, AT3G10180, AT5G26610, AT1G29195, AT4G14330, AT4G34588, QWRF6, BBX12, AT3G56350,
AT1G11940, AT5G03900, AT5G42940, AT5G55900, AT4G01150, AT4G02325, AT5G59790, MPC, AT1G31660, GSL11, AT3G27968, AT4G13615, AT5G28524, AT4G17580, CYP81D2, NUDT24, AT1G43150, BLH4, AT4G03376, ELF4-L2, LCR23, AT1G74840, AT3G13680, PDS3, AT4G05595,
AT1G26850, AT5G54569, AT3G60110, AT3G44935, EXPA20, VPS26A, AT5G02610, FUS5, AT4G16475, GAUT1, ABCG39, AT5G37900, AT1G55100, AT2G36881, AT3G14100, AT1G24256, AT3G56050, AT3G30819, AT3G27390, AT5G61997, emb2394, AT2G04250, AT1G07650, TBL1, AT3G27283,
AT1G04210, U2.4, AT2G34670, WHY1, AT3G51710, AT4G08780, AT3G21600, FDH, ATRBP45C, AT1G65780, AT5G15080, AT1G11380, AT3G04020, AT5G57700, KCR1, WIP4, AT1G30016, AT4G26950, TTG2, AT4G08176, AT1G12630, HEME1, AT1G69610, MIR169n, AT4G01670,
AT3G24518, AT1G32090, AT4G07915, AT3G03290, AT4G09647, AT3G55930, HSL2, Iqd4, AT1G70100, AT1G22100, AT4G14290, AT5G04160, SAP18, AT3G45480, FIP37, AT1G63830, PMR5, BZS1, LEW1, FRO1, AT5G41740, VDAC5, AT3G20966, TGH, AT3G59170,
AT5G21105, AT1G69280, AT5G58920, AT2G15830, LCR19, AT4G06612, GLN1.3, RPL23AB, AT4G23840, AT4G15700, SKP2B, PS2, AT2G17810, AT3G20541, PHT1;7, AT2G05110, AT4G17410, GPAT5, AT2G23321, LSU4, LP1, GASA5, AT1G11220, AT2G19460, AT4G24700,
MIR397a, AT1G25530, SRF7, JMJ18, AT4G06639, ABCC8, AT1G67060, AT1G62330, AT3G53840, AT5G63620, AT4G26680, AT5G36903, AT5G65925, AT4G00960, AT2G34835, AT3G25030, AT5G35300, TRX1, AT5G53830, CCR2, AT1G20720, AT4G25030, AT1G68735, SGP2, UGD2,
NOGC1, TRIP-1, AT1G59800, ARA6, SHS1, AT4G13266, MLO9, AT1G50120, scpl10, SCPL27, pPLAIIIbeta, AT4G26650, AT3G27320, KEA1, CAX7, AT4G13455, AT5G19420, AT1G75760, AT4G08395, VPS11, AT5G58160, ATAUX2-11, ENODL21, AT1G14930, AT3G17190,
AT3G58420, AT5G37530, AT5G05720, AT3G50520, AT5G52650, AT2G04690, AT5G20460, CLC-C, AT3G15300, AT3G60380, AT1G23030, AtSec20, AT1G10140, AT3G46430, AT3G29647, AT2G17036, AT5G25020, AT1G13720, AT2G28660, AT2G25312, ERF3, AT1G52300, FBS2, AT4G06569, AT1G77310,
AT5G19257, IAA9, HA9, AT5G09461, AT4G34400, AT3G09040, AT4G08691, AT1G05085, AT5G03620, AT5G09463, SPA1, AT1G13820, DA1, AT2G35880, AT4G04600, AT1G41870, AIG2L, AT5G06470, PAP1, AT1G23240, UBQ8, AT5G24230, AT1G27820, ATRAD17, MIR849,
AT3G48960, AT3G24740, AT3G27329, AT1G34250, AT1G64470, AT5G54067, AT2G34123, AT3G63020, AT3G19330, STP2, AT4G01740, AT1G12380, CYCD4;2, AT5G38930, AT3G47590, AT3G26760, AT3G07150, NUDT22, KCS3, AT1G63660, DSS1(I), AT5G16680, PME44, AT1G07220, AT5G29550,
AT2G45820, AT5G61470, emb2170, AGP41, AT2G34800, AT1G77400, CIPK7, AT1G31430, AT4G01180, WRKY39, RS2Z33, AT5G38895, BRX, ARP9, AT5G45116, AT5G23340, AT2G38500, TFL2, ACC1, AT1G14180, PHYB, MAPKKK7, ADC1, AT5G07910, AT4G10740,
AT5G40470, MIF2, MEE3, AT3G54270, AT5G11130, AT2G28710, AT3G25150, AT5G02680, AT1G09170, AT1G43980, AT3G43357, CORI3, AT1G64880, JAR1, GFA2, GATA4, AT5G37540, GATA7, AT1G64563, AT1G17430, RR18, AT1G24130, TOR1, AT4G07967, AT1G69890,
GR-RBP3, AT5G46160, AT1G27170, PUT2, HPR3, AT4G17800, SNF4, AT5G32628, AT1G20070, AT4G10320, AT5G42146, AGD4, AT1G46552, AT5G55140, KIN10, AT3G15890, CYP38, AT3G32036, CRR7, RLP19, bZIP5, PERK12, AT5G35608, GRF1, EMB25,
AT3G43444, AT3G53990, NADP-ME1, AT5G32440, AT1G05910, GRF3, AT2G40070, AT1G11160, AT5G28773, AT3G24360, AT3G28980, TPR5, AT3G01730, AT5G24740, AT4G29360, AT5G50805, AT5G55856, TIR1, EMB3113, SRS3, AT1G20360, RAD9, AT4G21360, AT3G03100, AT1G58410,
AT5G19750, AT2G05640, AT1G61420, AT2G45540, AT3G60850, FYPP1, AT4G19750, SUT4, AT5G51190, sks4, AT3G27350, AT3G09085, AT1G22010, AT2G43880, AT4G11876, AT2G14289, AT4G36460, RAP2.4, CYP96A9, GATA14, AT1G68360, GSL09, AT4G31210, STT3A, MYB107,
AT1G77600, AT3G42940, AT1G26930, AT3G02060, ATSMC2, AT1G52950, AT5G57290, EXO70G1, AT5G22490, AT1G62422, AT2G38180, AT4G00200, ATPXG2, AT1G63820, ARF21, IAR3, AGL90, AT4G28260, AT1G37120, AT3G58610, AT2G39805, AT1G77700, AT1G11950, CCB1, EBS5,
AT5G60966, AT5G34828, AT4G31408, AT5G18980, AT3G29078, AT1G12650, CAB2, AT4G14530, HMGS, AT2G17150, AT1G04800, NPY3, SPX2, MGT9, AT5G18320, AT5G27889, PPa3, AT3G58220, AT5G25310, AT4G29103, AT5G32410, AT5G49990, CYP96A14P, AT2G15325, DG1,
AT1G63360, MAP70-2, AT5G18748, AT2G46600, NIP3;1, AT5G41690, AT5G01020, DGL, NAC020, AT2G14045, BCE2, IPT2, CYP705A8, AT1G48090, AT5G28888, LCR16, AT5G51110, AT3G12260, U2A', AT1G66710, MED19A, AT4G23670, AT3G44245, HINT 2, AT3G02480,
AT5G33315, AT4G23930, AT1G47495, SRF8, AT4G31790, AT4G06676, AT5G36190, SnRK1.3, AT2G14760, AT1G51970, AT1G04480, GCR1, AT2G16380, AT4G04200, ACR4, AT2G37120, SBH1, AT3G11280, AT1G01830, ERG28, AT1G67870, AT3G63070, AT1G80020, AT4G35850, AT2G47820,
GPX8, AT2G10910, MYB3R2, AT5G03905, AT1G20280, AT1G04770, AT1G73770, AT2G37950, SPPA, AT2G37975, AT4G26580, AT3G10460, AT5G46320, CYP71A25, MEE5, AT3G26820, AT3G30763, AGP18, VAD1, AT5G37320, AT1G19086, AT1G14230, AT4G20860, HMT-1, ASL15,
CPK28, CFIM-25, AT1G17910, AT5G28886, AT1G80440, MES14, AT5G65609, AT1G02150, AT3G01690, AT5G03995, AT3G14240, CTR1, AT2G16240, AT2G20613, ADT4, AT5G06630, CAM1, AT3G59020, AT4G32990, AT4G26095, AT1G05270, AT5G28916, AT1G56415, MSI1, AT1G77340,
AT4G35810, AT3G24535, AT2G14190, PR5, AT2G19540, JAZ11, AT1G35210, AT3G17080, AT5G18190, AT5G01320, UBP1, AT5G43240, AT3G27809, TMKL1, AT4G36530, TT8, AT1G42703, ACT8, HAI2, AT1G43690, AT1G55950, AT4G28080, AT2G30320, AT4G00320, AT1G67950,
SDR2, WRI4, AT5G55800, IAA13, TOC1, AT2G40095, AT2G04515, AT5G44730, AT1G74220, AT1G07920, AT1G04320, CLC-D, GTG2, PPME1, AT1G32045, AGP25, AT5G43180, AT5G61090, LPP3, AT3G44091, AT5G07040, AT1G42440, AT1G53163, AT3G24840, AT1G33680,
PSBP-1, UNE1, AT1G07660, GPX4, AT5G28190, SETH6, AT1G09010, BBX28, AT1G49590, AT1G72790, AT3G06390, AT4G27435, AT3G56210, AT5G17410, AT1G35840, CLE5, emb1379, AT4G05575, AT5G37440, CDC48B, AT5G45720, GAE5, GulLO7, AT3G12977, AT4G19800,
AT1G36105, GAUT14, ARR7, AT4G18460, AT1G63855, AT1G10455, MIR826a, AT5G20120, AT4G37900, TAS1B, RALFL14, AT3G13130, MES1, TLP3, AT3G44440, MAPKKK20, AT3G22072, AT3G19550, AT1G33900, AT2G19090, AT5G60630, PGL4, AT4G33820, EIN2, SPS1F,
SOB5, AT1G78200, AT5G39473, MYB7, AT5G04980, AT4G03360, PUX5, AT1G66650, AT3G60200, AT2G04770, UPL5, AT2G12462, MPK6, AT3G23940, AT4G27350, RAC10, RHD1, ATN1, AT5G41400, HUA1, PRD1, ABCA9, CYP87A2, SESA2, AT5G35698,
AT1G64760, AGF1, AT3G43880, AT1G16950, AT5G23665, XIP1, AT1G01840, AT1G54200, AT5G47710, AT2G15555, AT4G03038, IQD26, SCL3, BZIP61, AT1G04880, STIPL1, AT3G51190, AT3G15780, AT5G48460, AT4G19500, PLA2-ALPHA, NAM, AT5G52710, ASE2, MUS81,
AT1G36420, AT4G04630, UBQ9, AT1G73875, AT1G75090, AT1G40089, VATG3, AT5G65440, TIM50, HWI1, AT2G12500, GAS41, APD2, TRP1, AT1G57765, PRMT7, AT3G10680, AT5G46500, AT4G13110, MEE31, AT2G22930, JAZ10, AT5G53030, PIR121, CO,
LGO, RALFL22, AT5G63941, ddf2, FBP, AT2G13116, MIR164c, AT2G18070, AT3G62490, AT4G10940, COB, GH3.17, AT2G32320, AT5G46871, AT2G38550, AT5G07330, AT5G29029, AT3G43670, AT1G20240, AT1G65150, RBL14, AT4G37660, GC5, FAD8, AT3G46610,
AT5G44894, NUDX15, DAD2, AT3G25610, AT3G30230, SAG21, AT1G11780, XCP1, AT4G06642, AT4G00560, PUP2, AT3G44130, AT2G20590, AT2G30940, AT5G11080, RPN1A, ECT5, AT2G37050, AT3G42806, GA20OX3, PTR1, AT5G35100, AT4G11020, AT3G24180, AT5G49790,
ABCA7, AT5G26740, AT4G19760, AT2G03934, AT4G12423, AT2G25790, AT4G33850, AT2G34140, AT5G55620, EXPA9, BIP2, KIN11, ARA12, YSL6, STOMAGEN, ERF73, AT4G12510, AT2G19420, AT4G14240, AT3G22980, AT3G23320, AT1G03720, AOX1A, PGP1, FIO1,
AT1G78520, AT1G34050, AT1G08530, AT1G65690, AT5G19720, CSR1, AT5G48110, AT3G55050, AT5G21950, COL1, AT1G48290, ATCES1, AT1G52110, ZPR2, AT1G57720, IAA15, AT4G20430, AT5G64950, OZF1, AT3G20620, AT1G06515, AT2G31110, AT2G32870, AT3G15410, AT1G62880,
AT1G11112, TRM8, AT5G43830, CYP716A1, AT5G24155, ATMIN7, MIR407, AT2G01275, AT2G43371, AT5G03560, AT4G11030, AT3G13830, AT5G20390, ARF13, AT1G31050, AT4G27510, AT4G04260, PTM, AT5G52530, AT4G08096, AT2G15345, AT1G80620, AT1G21651, AT3G47800, GSTU6,
AT3G20300, PRN, GSTU20, AT3G11385, AT1G64295, ENODL16, AT4G27595, AT3G57220, AT5G53790, SQS2, AT3G23970, NAC014, AT1G37999, UMAMIT16-psi, AT5G28240, AT3G43291, AT1G43760, AT4G13285, AT3G02530, AT5G24180, AT5G37351, AT3G48180, AT1G29740, TGA3, AT3G23040,
AT5G24260, AT2G13590, AT3G14075, C/VIF1, AT5G27930
